hypertrophic cardiomyopathy 4
Rattus norvegicus, Rat Genome Database disease ontology annotations

A familial hypertrophic cardiomyopathy that has material basis in heterozygous, homozygous, or compound heterozygous mutation in the gene encoding cardiac myosin-binding protein C (MYBPC3) on chromosome 11p11.

Identifier: DOID:0110310
Synonyms: CMH4; familial hypertrophic cardiomyopathy 4
Parent terms: is a familial hypertrophic cardiomyopathy
Evidence codes: ISO sequence orthology; ISS sequence or structural similarity

Genes annotated directly (8):
- Braf (B-Raf proto-oncogene, serine/threonine kinase): ISO from ClinVar PMID:25741868
- Ldb3 (LIM domain binding 3): ISO from ClinVar PMID:25741868
- Mybpc3 (myosin binding protein C3): ISO from CTD; ISO from OMIM; ISO from ClinVar PMID:10424815; 2 more
- Myh7 (myosin heavy chain 7): ISO from ClinVar PMID:23233322
- Ncf1 (neutrophil cytosolic factor 1): ISO from ClinVar
- Ryr2 (ryanodine receptor 2): ISO from ClinVar
- Tcap (titin-cap): ISO from ClinVar PMID:12507422
- Tnnt2 (troponin T2, cardiac type): ISO from ClinVar PMID:25741868
